Disease: Lipoid proteinosis
Species: Homo sapiens
Database: Orphanet rare diseases and associated genes
Description: Lipoid proteinosis (LP) is a rare genodermatosis characterized clinically by mucocutaneous lesions, hoarseness developing in early childhood and, at times, neurological complications.
Identifier: ORPHA:530
Parent terms: is a Rare developmental defect with skin/mucosae involvement; is a Other genetic dermis disorder; is a Other dermis disorder

Associated genes (1):
- ECM1 (extracellular matrix protein 1): disease-causing germline mutation(s) (loss of function), PMID:17063986 PMID:17927570 PMID:18690317
